Gene list: SLC47A1
Species: Homo sapiens
Database: Enrichr library BioPlex 2017
Set type: proteins that physically interact with the named protein or belong to its complex
Resource: http://bioplex.hms.harvard.edu/

Genes (27):
- ADGRG5 (adhesion G protein-coupled receptor G5)
- ATP2B2 (ATPase plasma membrane Ca2+ transporting 2)
- B3GNT1
- CHRND (cholinergic receptor nicotinic delta subunit)
- CLEC2D (C-type lectin domain family 2 member D)
- ENTREP3 (endosomal transmembrane epsin interactor 3)
- FAM234B (family with sequence similarity 234 member B)
- GABRA3 (gamma-aminobutyric acid type A receptor subunit alpha3)
- GABRE (gamma-aminobutyric acid type A receptor subunit epsilon)
- GPR21 (G protein-coupled receptor 21)
- HTR3A (5-hydroxytryptamine receptor 3A)
- HTR3C (5-hydroxytryptamine receptor 3C)
- LYPD6 (LY6/PLAUR domain containing 6)
- NRN1 (neuritin 1)
- NT5E (5'-nucleotidase ecto)
- POMK (protein O-mannose kinase)
- PTGIR (prostaglandin I2 receptor)
- PTH1R (parathyroid hormone 1 receptor)
- SLC17A2 (solute carrier family 17 member 2)
- SLC39A12 (solute carrier family 39 member 12)
- SLC39A4 (solute carrier family 39 member 4)
- TCTN2 (tectonic family member 2)
- TM2D2 (TM2 domain containing 2)
- TMPRSS12 (transmembrane serine protease 12)
- TPM2 (tropomyosin 2)
- UPK1A (uroplakin 1A)
- ZACN (zinc activated ion channel)
